Organism: Sus scrofa
Source: miEAA, GO Annotations mature

microRNAs (1):
- ssc-miR-92a

microRNA set: regulation of heart contraction (GO:0008016)
